Disease: Complications of Diabetes Mellitus
Species: Homo sapiens
Database: DisGeNET, curated associations
UMLS: C0342257
Class: Disease or Syndrome

Associated genes (11):
- AKR1B1 (aldo-keto reductase family 1 member B): score 0.40; CTD; 2 papers
- HP (haptoglobin): score 0.37; CTD; 1 papers
- VEGFA (vascular endothelial growth factor A): score 0.37; CTD; 1 papers
- PON1 (paraoxonase 1): score 0.34; CTD; 1 papers
- ALDH2 (aldehyde dehydrogenase 2 family member): score 0.32; CTD; 1 papers
- HIF1A (hypoxia inducible factor 1 subunit alpha): score 0.30; CTD; 1 papers
- SLC10A2 (solute carrier family 10 member 2): score 0.30; CTD; 1 papers
- NR0B2 (nuclear receptor subfamily 0 group B member 2): score 0.30; CTD; 1 papers
- ABCC4 (ATP binding cassette subfamily C member 4 (PEL blood group)): score 0.30; CTD; 1 papers
- SLC51B (SLC51 subunit beta): score 0.30; CTD; 1 papers
- SLC51A (solute carrier family 51 member A): score 0.30; CTD; 1 papers
